# glutamate binding (GO:0016595)

Organism: Mus musculus
Source: miEAA, GO Annotations indirect mature

microRNAs (49):
mmu-let-7b-5p, mmu-miR-105, mmu-miR-129-1-3p, mmu-miR-129-2-3p, mmu-miR-129-5p, mmu-miR-149-5p, mmu-miR-150-5p, mmu-miR-155-5p, mmu-miR-15a-5p, mmu-miR-1892, mmu-miR-1896, mmu-miR-204-5p, mmu-miR-216a-5p, mmu-miR-216b-5p, mmu-miR-223-3p, mmu-miR-24-3p, mmu-miR-26a-5p, mmu-miR-291a-3p, mmu-miR-294-3p, mmu-miR-295-3p, mmu-miR-301b-3p, mmu-miR-302a-3p, mmu-miR-302b-3p, mmu-miR-302d-3p, mmu-miR-3064-5p,
mmu-miR-3085-3p, mmu-miR-3087-3p, mmu-miR-3100-5p, mmu-miR-3110-5p, mmu-miR-329-3p, mmu-miR-337-5p, mmu-miR-339-5p, mmu-miR-340-5p, mmu-miR-342-3p, mmu-miR-3470a, mmu-miR-34b-5p, mmu-miR-362-3p, mmu-miR-362-5p, mmu-miR-377-3p, mmu-miR-450b-3p, mmu-miR-466i-3p, mmu-miR-501-3p, mmu-miR-5125, mmu-miR-5127, mmu-miR-547-3p, mmu-miR-758-3p, mmu-miR-760-5p, mmu-miR-7b-5p, mmu-miR-9-5p
